Organism: Bos taurus
Source: Gene Ontology annotations
Aspect: biological process
Evidence codes: ISS sequence or structural similarity

Genes annotated directly (2):
- APOA1 (apolipoprotein A1): involved in, ISS
- SUMF1 (sulfatase modifying factor 1): involved in, ISS

Further genes annotated to more specific terms (2):
LOX LOXL2

GO term: protein oxidation
The modification of a protein amino acid by oxidation.
Identifier: GO:0018158
Synonyms: protein amino acid oxidation
Parent terms: is a protein modification process
Child terms with annotated genes: peptidyl-lysine oxidation (2)
